Pathway: PID_ATR_PATHWAY
Species: Rattus norvegicus
Database: MSigDB C2, Enrichment Map gene sets
Note: members projected from human orthologs

Genes (37):
- Atr (ATR checkpoint kinase)
- Atrip (ATR interacting protein)
- Brca2 (BRCA2, DNA repair associated)
- Ccna2 (cyclin A2)
- Cdc25a (cell division cycle 25A)
- Cdc25c (cell division cycle 25C)
- Cdc6 (cell division cycle 6)
- Cdk2 (cyclin dependent kinase 2)
- Cep164 (centrosomal protein 164)
- Chek1 (checkpoint kinase 1)
- Clspn (claspin)
- Fancd2 (FA complementation group D2)
- Fbxw11 (F-box and WD repeat domain containing 11)
- Hus1 (HUS1 checkpoint clamp component)
- Mcm2 (minichromosome maintenance complex component 2)
- Mcm7 (minichromosome maintenance complex component 7)
- Mdm2 (MDM2 proto-oncogene)
- Nbn (nibrin)
- Plk1 (polo-like kinase 1)
- Ppp2ca (protein phosphatase 2 catalytic subunit alpha)
- Ppp2r1a (protein phosphatase 2 scaffold subunit A alpha)
- Ppp2r2b (protein phosphatase 2, regulatory subunit B, beta)
- Rad1 (RAD1 checkpoint DNA exonuclease)
- Rad17 (RAD17 checkpoint clamp loader component)
- Rad51 (RAD51 recombinase)
- Rfc2 (replication factor C subunit 2)
- Rfc3 (replication factor C subunit 3)
- Rfc4 (replication factor C subunit 4)
- Rfc5 (replication factor C subunit 5)
- Rpa2 (replication protein A2)
- Smarcal1 (SNF2 related chromatin remodeling annealing helicase 1)
- Sspo (SCO-spondin)
- Timeless (timeless circadian regulator)
- Tipin (timeless interacting protein)
- Topbp1 (DNA topoisomerase II binding protein 1)
- Ywhab (tyrosine 3-monooxygenase/tryptophan 5-monooxygenase activation protein, beta)
- Ywhaz (tyrosine 3-monooxygenase/tryptophan 5-monooxygenase activation protein, zeta)
